Organism: Homo sapiens
Source: Harmonizome dataset CTD Gene-Chemical Interactions
Set type: chemical
Association: gene-chemical associations by manual literature curation
Measurement: association by literature curation

Genes (7):
DDC, FOSB, GRM1, MAPK1, MAPK3, PPP1R1B, RPS6KA5

Gene set: benserazide, levodopa drug combination
Link: http://ctdbase.org/detail.go?type=chem&acc=C005177
